muscle cell of abdominal 1 ventral acute muscle 2
Drosophila melanogaster, Alliance of Genome Resources curated wild-type expression

Any muscle cell (FBbt:00005074) that is part of some abdominal 1 ventral acute muscle 2 (FBbt:00058468).

Identifier: FBbt:00000645
Synonyms: A1 VA2 cell
Parent terms: is a abdominal 1 ventral acute muscle cell; is a muscle cell of ventral acute muscle 2; part of abdominal 1 ventral acute muscle 2

Genes expressed here (5):
- ap (apterous): (embryonic stage, in situ reporter) PMID:1524829
- Con (Connectin): (embryonic stage, transcript expression) PMID:1505024; (embryonic stage, protein expression) PMID:1505024
- htl (heartless): (embryonic stage 13, RNA in situ) PMID:8330538
- nau (nautilus): (embryonic stage 17, in situ reporter) PMID:1902570; (embryonic stage 16, immunohistochemistry) PMID:1902570; 6 more
- slou (slouch): (embryonic stage, immunohistochemistry) PMID:1980118
